Gene set: ephb6
Species: Homo sapiens
Database: Harmonizome dataset GeneRIF Biological Term Annotations
Description: EPH receptor B6. This gene encodes a member of a family of transmembrane proteins that function as receptors for ephrin-B family proteins. Unlike other members of this family, the encoded protein does not contain a functional kinase domain. Activity of this protein can influence cell adhesion and migration. Expression of this gene is downregulated during tumor progression, suggesting that the protein may suppress tumor invasion and metastasis. Alternative splicing results in multiple transcript variants. [provided by RefSeq, Jul 2013] (NCBI Entrez Gene Database, 2051)
Set type: biological term
Association: gene-biological term associations from literature-supported statements describing functions of genes
Measurement: association by literature curation

Genes (10):
CBL, EFNA4, EPHA10, EPHA2, EPHA4, EPHA7, EPHB2, EPHB3, EPHB4, EPHB6
